NR4A2-19515692-MN9D-mouse
Mus musculus (genes given as human orthologs), Harmonizome dataset ChEA Transcription Factor Binding Site Profiles

Study: PMID:19515692
Set type: transcription factor binding site profile
Association: gene-transcription factor binding site profile associations from low-throughput or high-throughput transcription factor functional studies
Measurement: association by data aggregation

Genes (167):
ACSL3 ADAM12 ADGRB3 ADGRD1 ADGRF2P ADGRL3 AMDHD2 ANLN ARHGAP22 ARID3B ARID5B ARL9 ARPP21 ASAP2 ATF5 ATN1 ATP13A2 ATP1A3 AURKC BCCIP BOLA3 BRD2 BRSK1 CARTPT CBX7
CCDC7 CCL21 CD200R1L CDC42BPB CDK5RAP2 CELF2 CHM CHN1 CPE CXXC4 CYP3A5 DCXR DKKL1 DPP6 DPYS DYNLRB2 DYNLT1 EFCAB5 ELAVL4 ELOVL6 FAM156A FBF1 FBXO36 FDXR FGD5
FGF12 FOXRED1 FSHB GABBR1 GKAP1 GPC2 GPM6A GRB10 GRIN2D HAPLN4 HRH4 IFT20 IFT54 IL4I1 ITPR1 KARS1 KCTD15 KHDRBS1 KLF7 KLHL26 LHX5 LILRB3 LMTK3 LNX1 MAGEA2
MAGI2 MAP2 MARCKS MAST1 MMP16 MRGPRX3 MRPS18B MTUS1 MYCN MYT1L NEU2 NFKBIB NLRP4 NUP62 OR52K2 OR6X1 PDLIM5 PFKFB2 PHB1 PHLDB2 PLD3 PLEKHB1 PON1 PPIA PPP1R10
PRCP PRKAR2A PSMD8 PTPRU PXDN RAB3C RBM15 REEP3 REXO2 RGS2 RPL26 RTN1 RUNX1T1 SASH3 SCML2 SEMA6A SERPINA10 SFI1 SIRT2 SLC17A6 SLC18A2 SLC4A1AP SNAP25 SRMS SRP9
SRPRA SRSF3 SSBP3 STAG3 STMN4 TCF7L2 TEAD2 TMED6 TMEM98 TNFAIP1 TNRC18 TRIB2 TRIP12 TRPM8 TSC22D1 TSN TUBA4A TUBB2A TUBB2B UBAP2L UBASH3A UBQLN2 UBTF UGT1A5 UGT1A9
UPB1 UROS WDR13 WDR45B WSB2 ZBTB18 ZBTB38 ZFP37 ZMYM2 ZNF146 ZNF260 ZNF383 ZNF566 ZNF580 ZNF585A ZNF608 ZWINT
